Organism: Bos taurus
Source: Gene Ontology annotations
Aspect: molecular function
Evidence codes: IEA electronic annotation

Genes annotated directly (1):
- FTCD: enables, IEA

GO term: glutamate formimidoyltransferase activity
Catalysis of the reaction: 5-formimidoyltetrahydrofolate + L-glutamate = tetrahydrofolate + N-formimidoyl-L-glutamate.
Identifier: GO:0030409
Synonyms: glutamate formiminotransferase activity
Parent terms: is a hydroxymethyl-, formyl- and related transferase activity
